Pathway: G protein mediated signaling pathway via Galpha12/Galpha13 family
Species: Rattus norvegicus
Database: Rat Genome Database Pathway Ontology annotations
Description: Based on sequence similarity, the Galpha genes have been grouped into four classes. Exchange of GDP to GTP promoted through binding to receptors dissociates the heterotrimeric Galpa/beta/gamma complex. GTP-bound Galpha can then interact with downstream effectors. Lipid modification of Galpha regulates membrane localization and interactions with specific effectors.
Identifier: PW:0000230
Parent terms: is a heterotrimeric G protein mediated signaling pathway
Evidence codes: IMP mutant phenotype; ISO sequence orthology

Genes annotated directly (6):
- Agtr1a (angiotensin II receptor, type 1a): IMP PMID:9092554
- Casr (calcium-sensing receptor): ISO PMID:22192592
- Gna13 (G protein subunit alpha 13): IMP PMID:9092554
- Gnb1 (G protein subunit beta 1): IMP PMID:9092554
- Gng3 (G protein subunit gamma 3): IMP PMID:9092554
- Rgs12 (regulator of G-protein signaling 12): ISO PMID:12239094
